Organism: Homo sapiens
Source: DGIdb

Targets (5):
- ATAD5 (ATPase family AAA domain containing 5): DTC
- RECQL (RecQ like helicase): DTC
- HTT (huntingtin): DTC
- HSD17B10 (hydroxysteroid 17-beta dehydrogenase 10): DTC
- CYP2D6 (cytochrome P450 family 2 subfamily D member 6 (gene/pseudogene)): DTC

Compound: HARMALINE
